# GOBP_CELLULAR_RESPONSE_TO_GLUCOSE_STARVATION

Organism: Homo sapiens
Source: MSigDB 2026.2.Hs, GO biological process

cellular response to glucose starvation

Members (51):
FOXO3, HSPA5, KICS2, YWHAZ, SESN3, TULP3, YWHAG, SLC7A5, RRP8, PMAIP1, MYBBP1A, SUV39H1, PRKAG3, SZT2, PRKAA2, ATF4, PIK3R4, CHKA, XBP1, PLIN2, PSENEN, AXIN1, ITFG2, KPTN, KAT5,
BECN1, SESN2, BHLHA15, SESN1, NFE2L2, PLIN3, STK11, CPEB4, UPP1, PRKAA1, NUAK2, ZC3H12A, TP53, IFI16, ATG14, ASNS, EIF2AK3, SH3GLB1, TBL2, PRKAG2, PRKAG1, MTMR3, HNRNPA1, SIRT1, PIK3C3,
PICK1

Exact source: GO:0042149
